NK7.1
Drosophila melanogaster, GTRD 18.06

Method: at least one ChIP-seq meta-cluster of the factor in the promoter, -1000 to +100 bp from the transcription start site

Bound genes (126):
- Adk2 (Adenosine kinase 2)
- Alg3 (ALG3, alpha-1,3- mannosyltransferase)
- Art3 (Arginine methyltransferase 3)
- asRNA:CR44512 (antisense RNA:CR44512)
- asRNA:CR45928 (antisense RNA:CR45928)
- asRNA:CR46005 (antisense RNA:CR46005)
- bgcn (benign gonial cell neoplasm)
- Boot (Bootlegger)
- CenG1A (Centaurin gamma 1A)
- CG1142 (uncharacterized protein)
- CG11857 (uncharacterized protein)
- CG12194 (uncharacterized protein)
- CG12316 (uncharacterized protein)
- CG12643 (uncharacterized protein)
- CG1275 (uncharacterized protein)
- CG12929 (uncharacterized protein)
- CG13501 (uncharacterized protein)
- CG13921 (uncharacterized protein)
- CG14100 (uncharacterized protein)
- CG14762 (uncharacterized protein)
- CG14965 (uncharacterized protein)
- CG15747 (uncharacterized protein)
- CG1792 (uncharacterized protein)
- CG18622 (uncharacterized protein)
- CG2993 (uncharacterized protein)
- CG3104 (uncharacterized protein)
- CG32176 (uncharacterized protein)
- CG3919 (uncharacterized protein)
- CG4294 (uncharacterized protein)
- CG5098 (uncharacterized protein)
- CG5112 (uncharacterized protein)
- CG5757 (uncharacterized protein)
- CG6966 (uncharacterized protein)
- CG7601 (uncharacterized protein)
- CG7656 (uncharacterized protein)
- CG7737 (uncharacterized protein)
- CG8079 (uncharacterized protein)
- CG8320 (uncharacterized protein)
- CG8419 (uncharacterized protein)
- CG9147 (uncharacterized protein)
- chif (chiffon)
- CHMP2B (Charged multivesicular body protein 2b)
- CIA30 (Complex I intermediate-associated protein, 30 kDa)
- Coq4 (Coenzyme Q4)
- cpo (couch potato)
- Cyp6u1 (Cytochrome P450 6u1)
- dnc (dunce)
- E23 (Early gene at 23)
- eIF2Bbeta (eukaryotic translation initiation factor 2B subunit beta)
- eIF6 (eukaryotic translation initiation factor 6)
- Elp5 (Elongator complex protein 5)
- Ent2 (Equilibrative nucleoside transporter 2)
- FBgn0260441
- Fbw5 (F-box and WD repeat domain containing 5)
- for (foraging)
- frc (fringe connection)
- Glyp (Glycogen phosphorylase)
- Gnpat (Glyceronephosphate O-acyltransferase)
- Gprk2 (G protein-coupled receptor kinase 2)
- gro (groucho)
- GstE13 (Glutathione S transferase E13)
- Hsp83 (Heat shock protein 83)
- InR (Insulin-like receptor)
- l(1)G0320 (lethal (1) G0320)
- l(2)gd1 (lethal (2) giant discs 1)
- lncRNA:CR31044 (long non-coding RNA::CR31044)
- lncRNA:CR31840 (long non-coding RNA:CR31840)
- lncRNA:CR42794 (long non-coding RNA:CR42794)
- lncRNA:CR45643 (long non-coding RNA:CR45643)
- Lon (Lon protease)
- MFS10 (Major Facilitator Superfamily Transporter 10)
- mir-4981 (mir-4981 stem loop)
- mir-9378 (mir-9378 stem loop)
- Mnat9 (microtubule-associated Nat9)
- mRpL41 (mitochondrial ribosomal protein L41)
- mRpS10 (mitochondrial ribosomal protein S10)
- mRpS23 (mitochondrial ribosomal protein S23)
- mrt (martik)
- mts (microtubule star)
- NaCP60E (Na channel protein 60E)
- nebu (nebulosa)
- Nup37 (Nucleoporin 37kD)
- Obp99b (Odorant-binding protein 99b)
- Pex11ab (Peroxin 11a/b)
- ph-p (polyhomeotic proximal)
- Phyhd1 (Phytanoyl-CoA dioxygenase domain containing 1)
- PIG-F (Phosphatidylinositol glycan anchor biosynthesis class F)
- PNPase (Polynucleotide phosphorylase)
- prage (prage)
- Ptpmeg2 (Protein tyrosine phosphatase Meg2)
- Rack1 (Receptor of activated protein kinase C 1)
- Regnase-1 (Regnase 1)
- Reps (RALBP1 associated Eps domain containing)
- RhoGAP71E (Rho GTPase activating protein at 71E)
- Ripalpha (RPA-interacting protein alpha)
- RpL24 (Ribosomal protein L24)
- RpL31 (Ribosomal protein L31)
- RpL41 (Ribosomal protein L41)
- RpL7 (Ribosomal protein L7)
- RpS10b (Ribosomal protein S10b)
- RpS15Aa (Ribosomal protein S15Aa)
- RpS16 (Ribosomal protein S16)
- RpS21 (Ribosomal protein S21)
- RpS27 (Ribosomal protein S27)
- RpS28b (Ribosomal protein S28b)
- scaRNA:MeU5-C46 (small Cajal body-specific RNA : MeU5-C46)
- sgll (sugarlethal)
- SLC5A11 (Sodium/solute co-transporter-like 5A11)
- snoRNA:Me28S-A774a (ncRNA)
- snoRNA:Me28S-A774b (ncRNA)
- snoRNA:Me28S-A982a (ncRNA)
- snoRNA:Me28S-G2173 (ncRNA)
- snoRNA:Me28S-G3255a (ncRNA)
- snoRNA:Or-aca5 (ncRNA)
- snoRNA:Psi28S-1175a (ncRNA)
- snoRNA:Psi28S-2949 (ncRNA)
- sp3 (spermathreecae)
- stwl (stonewall)
- swa (swallow)
- tank (tank)
- Tcs5 (Threonyl-carbamoyl synthesis 5)
- Trmt6 (tRNA methyltransferase 6 non-catalytic subunit)
- Ufsp1 (UFM1 specific peptidase 1)
- Ugalt (UDP-galactose transporter)
- Uhg4 (U snoRNA host gene 4)
- yps (ypsilon schachtel)
